Relations of Homo sapiens MANBAL in curated interaction databases, through Pathway Commons

MANBAL interacts with ATP13A1 (IntAct/BioGRID) [PMID 32296183]; CACNA1A (IntAct/BioGRID) [PMID 21078624]; CANX (BioGRID) [PMID 35271311]; CCDC47 (BioGRID) [PMID 35271311]; CMTM2 (IntAct/BioGRID) [PMID 32296183]; ELAVL1 (BioGRID) [PMID 19322201]; GOPC (IntAct/BioGRID) [PMID 28514442, 33961781]; GPR151 (IntAct/BioGRID) [PMID 32296183]; KLK5 (IntAct/BioGRID) [PMID 32296183]; LYRM2 (BioGRID) [PMID 33961781]; MALL (IntAct/BioGRID) [PMID 32296183]; MARCHF5 (IntAct/BioGRID) [PMID 32296183]; MPDU1 (IntAct/BioGRID) [PMID 32296183]; NIPAL3 (IntAct/BioGRID) [PMID 32296183]; NR3C1 (BioGRID) [PMID 31182584]; OTOP2 (IntAct/BioGRID) [PMID 32296183]; PIGF (IntAct/BioGRID) [PMID 32296183]; S100A6 (IntAct/BioGRID) [PMID 28514442, 33961781]; SCRG1 (IntAct/BioGRID) [PMID 32296183]; SLC39A9 (IntAct/BioGRID) [PMID 32296183]; STX3 (IntAct/BioGRID) [PMID 32296183]; TBK1 (BioGRID) [PMID 37506885]; TMBIM6 (IntAct/BioGRID) [PMID 32296183]; TMEM115 (IntAct/BioGRID) [PMID 32296183]; TMEM203 (IntAct/BioGRID) [PMID 32296183].
MANBAL interacts with TMEM262 (IntAct/BioGRID) [PMID 32296183]; UBQLN1 (IntAct/BioGRID) [PMID 25416956]; VKORC1 (IntAct/BioGRID) [PMID 32296183]; VTI1B (IntAct/BioGRID) [PMID 32296183].